# Mucositis

Organism: Homo sapiens
Source: Harmonizome dataset DISEASES Text-mining Gene-Disease Association Evidence Scores 2025
Set type: disease
Association: gene-disease associations from automated text-mining of biomedical literature
Measurement: association by text-mining

Genes (736):
CSF3, FGF7, DPYD, IL1B, IL6, TNF, MTOR, EGFR, TYMS, ERBB2, GPT, ALB, CD34, PIK3CA, IL10, AKT1, CSF2, TP53, DHFR2, CD4, DHFR, CD274, PIK3CD, CXCL8, PIK3CG,
CYP3A4, CD8A, PIK3CB, IFNG, TGFB1, KIT, IL1A, KDR, CRP, BCL2, FLT3, EGF, CDKN2A, TLR4, MTHFR, IL2, CTLA4, PTGS2, MPO, IL17A, OCLN, KRAS, CASP3, ASPG, BRAF,
NFKB1, ABCB1, ATP4A, ATP12A, RET, TJP1, UGT1A1, FLT1, IL11, TLR2, UGT1A7, PDCD1, SLC19A1, MMP8, UGT1A8, PTEN, UGT1A6, UGT1A4, PDGFRB, IL4, UGT1A10, IFNA1, PIK3C3, STAT3, CTNNB1,
CD19, XRCC1, LTF, BAX, MYD88, CCND1, GPT2, ESR1, PARP1, FGF2, CLDN7, IFNA2, MMP9, CLDN1, TNFSF11, HIF1A, FGF10, IGF1R, CDK4, ALK, FOXP3, PDGFRA, FGFR1, IL22, RSPO1,
MYC, IGF1, ERBB3, ABL1, FLT4, EIF4EBP1, SLCO1B1, PTPRC, CCL2, RPS6KB1, CD33, HMOX1, FKBP1A, IL18, INS, CD2, FGF20, TYMP, PPIG, ABCG2, NRAS, JUN, TFF3, ATM, CDH1,
AURKA, HDAC9, MET, CYCS, SRC, HTN3, CYP3A5, HGF, GPX7, IFNA6, ERBB4, NTRK1, IFNA17, GPX6, GPX3, IFNA5, GPX8, ACTB, GPX5, IFNA16, IFNA21, ABCC2, GPX2, IFNA14, IFNA7,
BCL2L1, IFNA10, MMP2, IFNA8, NFE2L2, IFNA13, MUC2, CDA, FGF4, IFNA4, REG3A, ACE, NCAM1, TFF1, FGF3, TNFRSF8, PCNA, GUSB, HLA-A, CAMP, PGR, TLR5, LGR5, FGF22, FGF18,
CASP9, FGFR2, TGFA, XRCC3, FGF9, FGF16, FGF6, NLRP3, IL13, GAPDH, FGF8, MAPK3, FGF17, FN1, FGF5, CYP19A1, CEACAM5, CD44, UGT1A9, BRCA1, TLR9, GART, IL3, PRKDC, GCG,
CYP2C19, TNFRSF11B, CASP1, TEK, EPO, TRPA1, TAC1, BIRC5, TGFB3, DPYS, CASP8, DDX53, PXDNL, UPB1, PXDN, ROS1, MDM2, ERCC1, CYP2C9, TSC2, ICAM1, TRPV1, PDCD1LG2, FASLG, CD38,
CXCR4, MMP1, NFKBIA, BTK, CD52, CYP2B6, ANXA5, F3, CYP2C8, NPM1, KEAP1, H2AX, CSF1R, CXCL1, JAK2, CCL3, MCL1, GHRL, EVPL, RAD51, SLC35A2, PECAM1, GGH, LPO, GLP2R,
FCGR3A, FOS, UGT2B11, ABCC1, TTR, CD28, IL5, PRF1, FCGR3B, ITGAM, PPL, IDO1, UGT2B7, GSTP1, UGT2B10, TPMT, UGT1A5, UGT2A3, UGT2B28, UGT2A2, UGT1A3, CXCL10, CYP2D6, DNTT, BGLAP,
CLDN2, RPTOR, PPARG, BRCA2, SPP1, GSTM1, GSK3B, UGT2B17, CD80, FPGS, DEFB103A, NUDT15, FGFR3, UGT2B15, MAP2K1, CXCL12, HP, GZMB, SIRT1, UGT2B4, B2M, CD86, TIMP1, IL7, SST,
CCL5, FFAR2, AXL, NQO1, HSP90AA1, EIF2AK3, CDK2, UMPS, CHEK1, DSG3, REG3G, HMGB1, HLA-B, TACR1, AURKB, CD5, HSP90AB1, CDK6, HRAS, KLK3, POMC, IL33, CD7, ERCC2, ACE2,
DEFB4A, DCK, IFNB1, TNFRSF1A, CDKN1A, EPGN, RAF1, NOTCH1, CD68, PGF, BCR, STAT1, DNAJB7, IL15, F2, CXCR2, MGMT, ELANE, BCL2L11, MMP3, AQP5, ATIC, CD22, CXCL2, FOLR1,
VEGFC, PI3, CXCL9, JAK1, AHR, MAPK8, EIF4E, H3C12, SDC1, SMAD7, DSG1, KITLG, AREG, CD40, CYP1A2, FGFR4, BMP2, RPS6, CCNL2, SELE, CAGE1, TJP2, ENG, KNG1, PLG,
VCAM1, H3-3B, GSR, H3C13, FGF13, CLEC7A, H3-5, H3-4, HTN1, VEGFD, XDH, LEP, MUC1, NF1, FGF1, CA9, MME, CCL20, LAG3, STK11, SYK, CCL4, IDO2, THPO, LOC102723407,
CSF1, RHEB, NGF, AOC1, CCK, KMT2A, CLDN4, IDH1, KRT5, NOD2, DEFB1, IL1R1, CCNB1, CYP27A1, ABCC4, CYBB, CHEK2, TRIM25, TNFRSF9, IDH2, RICTOR, AR, CXCR3, SMAD2, AKT2,
RUNX1, HAVCR2, BECN1, BPIFA2, GSTA1, DNMT3A, PDPN, CALR, BCL6, MTRR, TRPV4, ENOSF1, XIAP, RUNX2, TERT, BMI1, FUT4, CDK1, LY96, CD40LG, HSPA4, TLR7, AMY1B, TG, CD1D,
XRCC6, TOP2B, FOXO3, CBR3, FOXO1, ZNF24, RELA, TGFB2, NT5E, FOLR3, PLK1, AKT1S1, DST, DNMT1, STATH, TCHP, STAT5B, THY1, FOLH1, TBX21, INSR, TLR3, IL7R, COMMD3-BMI1, PIK3R1,
CYP2A6, ITGAE, IL6R, DCD, EWSR1, AFP, PROM1, SLC22A16, REL, GAST, KRT7, AQP3, TNFSF13B, AIM2, FCGR1A, SLC46A1, STAT5A, RPS6KB2, TOP1, VEGFB, GNLY, EDN1, WEE1, F11R, KLRK1,
MLST8, ANPEP, CGAS, MPL, WNT3A, SNAI1, CHGA, SOD2, FOLR2, MYCN, SELP, AURKC, SPARC, FANCD2, IZUMO1R, CD47, HRH2, ARG1, TFF2, CYP1A1, SLC22A8, CD27, CD69, GRB2, TK2,
IL1RN, MAPK1, ETV6, SMAD4, NR1I2, LBP, CNDP2, SHH, TOP2A, SELL, FFAR3, XRCC5, IKBKB, SLC2A1, TET2, SLCO1B3, TOP1MT, MLH1, NPPB, ACKR2, DUSP1, MMP13, CARD9, TACSTD2, PTPN11,
AGT, CCR7, DHRS7C, HTR3A, TLR6, HBEGF, GATA3, SLCO6A1, FABP2, COL18A1, CCR6, DPP4, SLCO1A2, A2ML1, SERPINE1, CLDN3, ULK1, ERV3-1, TFRC, HLA-DRB1, THBS1, CTSK, CEBPA, TECR, CEP72,
TNFRSF10B, PSMA7, SLC10A1, ERVW-1, ERVFRD-1, C3, PIK3C2A, TRAF6, HCAR2, CDKN1B, GHSR, CCRL2, IGF2, ESR2, DSP, TXN, MMP7, EPAS1, NOX4, SMAD3, NOS2, TLR1, LCN2, ITGAX, MT1E,
RAD50, JAK3, CASP7, IL9, CD276, ENO2, CD79B, NPY, TIMP2, IL3RA, CTSG, SLC15A1, MUC7, OPRM1, TSC1, KRT14, NOD1, UPP1, COL17A1, GNAT3, WT1, TNFSF10, PTK2, LIG4, TRPM8,
EREG, ANGPT2, GLI1, IRS1, CREB1, ITGB1, CD63, FANCA, BMX, HLA-C, NOS3, B3GAT2, RHOA, GINS2, BIRC3, CD1A, MYOM2, PIK3R2, ASXL1, DENND2B, UPP2, CD24, CCN2, WNT1, ADA,
CCR5, FGF23, PRTN3, CCL11, DEFB4B, CCDC6, HPGDS, FLT3LG, ODC1, RAG1, NAAA, CXCL11, CD1E, SCN10A, FER, PTH, CXCR1, IL17RA, TIGIT, CD1B, HSPA5, VWF, TP53BP1, PPARA, FAS,
FURIN, CEP70, DUOX1, MAPKAP1, SOD3, APAF1, HSPB1, SAA2, PYY, CD163, TTC4, ORM2, IL17C, AKT3, IGFBP3, PMAIP1, HNF4A, AMY2A, ATR, BDNF, EZH2, CKMT2, CKMT1B, AMY2B, CTAG1B,
SYP, CKB, DLL4, IBSP, CKM, FBXO32, INPP4B, EPHA2, REN, DKKL1, LOX, SAA1, CALCR, MBL2, NTRK3, IL17F, MAF, GNRH1, MSTN, EML4, SLC29A1, MSH2, CCR9, CXCL5, ADORA2A,
APEX1, FAT1, CDH2, CD1C, FCGBP, ELN, IL2RA, CDKN3, CTSS, CGN, KIF5B
